GO term: glucose-6-phosphate 1-epimerase activity
Species: Escherichia coli K-12
Database: Gene Ontology annotations
Description: Catalysis of the reaction: alpha-D-glucose 6-phosphate = beta-D-glucose 6-phosphate.
Identifier: GO:0047938
Synonyms: glucose-6 phosphate 1-epimerase activity
Parent terms: is a racemase and epimerase activity, acting on carbohydrates and derivatives
Aspect: molecular function
Evidence codes: IBA biological aspect of ancestor; IEA electronic annotation; ISS sequence or structural similarity

Genes annotated directly (1):
- yeaD (putative aldose 1-epimerase YeaD): enables, IEA; ISS; IBA
